microRNA set: GCCUCAU
Species: Rattus norvegicus
Database: miEAA, miRBase Seed family mature

microRNAs (1):
- rno-miR-421-5p
